# Inh L5-6 SST PIK3CD, allen brain

Organism: Homo sapiens
Source: Human Reference Atlas ASCT+B tables
Organ: allen brain
References: Bakken, Trygve E et al. 2021. “Comparative Cellular Analysis of Motor Cortex in Human, Marmoset and Mouse.” Nature 598 (7879): 111–19. https://doi.org/10.1038/s41586-021-03465-8.; https://doi.org/10.1038/s41586-021-03465-8

Gene markers (2):
- KLHL14 (kelch like family member 14)
- LOC100996671 (uncharacterized LOC100996671)

Located in: Primary motor cortex
